Set: OBFC1
Species: Homo sapiens
Database: Harmonizome dataset Pathway Commons Protein-Protein Interactions
Description: oligonucleotide/oligosaccharide-binding fold containing 1. OBFC1 and C17ORF68 (MIM 613129) are subunits of an alpha accessory factor (AAF) that stimulates the activity of DNA polymerase-alpha-primase (see MIM 176636), the enzyme that initiates DNA replication (Casteel et al., 2009 [PubMed 19119139]). OBFC1 also appears to function in a telomere-associated complex with C17ORF68 and TEN1 (C17ORF106; MIM 613130) (Miyake et al., 2009 [PubMed 19854130]).[supplied by OMIM, Nov 2009] (NCBI Entrez Gene Database, 79991)
Link: http://www.ncbi.nlm.nih.gov/gene/79991
Set type: interacting protein
Association: protein-protein associations from low-throughput or high-throughput protein-protein interaction data
Measurement: association by data aggregation

Genes (35):
- TPM1 (tropomyosin 1)
- CTC1 (CST telomere replication complex component 1)
- TERF2IP (TERF2 interacting protein)
- MED9 (mediator complex subunit 9)
- UBD (ubiquitin like modifier D)
- TEN1 (TEN1 subunit of CST complex)
- ZDHHC17 (zDHHC palmitoyltransferase 17)
- POT1 (protection of telomeres 1)
- MED27 (mediator complex subunit 27)
- CD59 (CD59 molecule (CD59 blood group))
- HNF1A (HNF1 homeobox A)
- MED12 (mediator complex subunit 12)
- MED8 (mediator complex subunit 8)
- MED17 (mediator complex subunit 17)
- MED16 (mediator complex subunit 16)
- MED24 (mediator complex subunit 24)
- MED25 (mediator complex subunit 25)
- TERF1 (telomeric repeat binding factor 1)
- MED23 (mediator complex subunit 23)
- MVP (major vault protein)
- RCOR1 (REST corepressor 1)
- MED30 (mediator complex subunit 30)
- TERF2 (telomeric repeat binding factor 2)
- MED4 (mediator complex subunit 4)
- UBC (ubiquitin C)
- TUBGCP4 (tubulin gamma complex component 4)
- MED1 (mediator complex subunit 1)
- MED29 (mediator complex subunit 29)
- MED13 (mediator complex subunit 13)
- MED6 (mediator complex subunit 6)
- APP (amyloid beta precursor protein)
- POLR2A (RNA polymerase II subunit A)
- ACD (ACD shelterin complex subunit and telomerase recruitment factor)
- TPP1 (tripeptidyl peptidase 1)
- MED14 (mediator complex subunit 14)
